# ZNF577 (zinc finger protein 577)

Organism: Homo sapiens
Source: ChEA3 tissue library, hematopoietic
Content: genes co-expressed with the factor in samples of this tissue

Co-expressed genes (300):
RP11-798K23.3, TEKTIP1, AQP5, EIF1P6, TAS2R20, C18orf63, RP11-1E1.2, FNDC9, AC074141.1, PIGK, COA5, OR2X1P, ARIH1, HMGN1P20, TSSK3, CH17-60O17.6, PAXIP1, KIAA1191, RPL7P32, PXDNL, HMGN1P35, F2R, IGHV3-32, RP11-12J10.3, FAM229A,
FBXO3, NFRKB, H4C10P, CHRDL2, ZNF692, ERI1, UBE2D3, RNF139, IGHV3-29, CEP128, RP11-438N5.2, HMGN1P17, CELSR2, KIF3A, PHF14, TNKS2, NLRP5, ATG10, USP48, RPS3AP53, RP11-345K20.2, RAMACL, ARFGAP3, CEP120, RAB1C,
ZNF575, MED6, AP000357.4, CTD-3105H18.5, OR6R2P, SLC35E2B, TP53INP1, ZNF799, ZNF92, AC002056.3, GALNT7, RPL21P47, EED, RIOK3, HERC2P10, PDE4D, RP11-112N23.1, MTMR9LP, RPL32P9, ZNF12, DNASE1L2, SINHCAF, SBNO1, PPP3CA, RP13-580B18.1,
AC093826.1, SPIN1, SKIL, VWA2, RP5-996D20.3, PRSS12, RP11-263K4.1, ING1, POU6F2, CITED4, TNNI1, HERC6, ANKRD13C, ABCA1, GTF2IRD2, ASAP3, DNAJB14, ZNF518A, SEC16B, GPR156, RP11-167P23.4, RP5-877J2.1, SBDSP1, CLOCK, SRP72P2,
RP11-680H20.1, PDZD2, RAB6C-AS1, THUMPD3, SLC35E1, NRBF2P1, SKP1P1, SSX5, PYGM, ZNF33A, HNRNPDP1, RP11-347H15.3, SYNJ2BP, SENP1, CAGE1, AKNAD1, FZR1, AGO4, GRID1, DNAH10OS, INSL4, AC024560.3, KLF10, RP11-382J24.2, TCTN2,
VWA3B, HHAT, RP11-347J14.4, RPL23AP58, CCNT2, SLC30A3, KDM4C, MRPL46, SMPD4P1, RP11-347H15.5, OGA, ARCN1, METTL25, ZNF658, WSB2, LDB2, NEK5, SLC25A33, SLC44A2, DDX25, CTC-412M14.5, FAM149A, PAEP, DOCK11P1, SMAP1,
GAPVD1, BTBD7, RP11-597D13.7, RCVRN, DNAJC2, PAPLN, PPP3CC, SLC30A2, ZNF529, FANCD2OS, RP11-452D2.2, NPY, IFT20, TM2D1, H2BC8, EMC7, GPATCH8, VPREB3, HEMK2, TM4SF19, CLDN16, RP11-393I2.2, AL133247.3, ASB18, RP3-340B19.2,
ADM2, RPH3AL, CTC-479C5.12, DNAL1, PCDHB11, ZIK1P1, SACK1E, NPAP1P3, ZNF487, SMURF2, METTL14, SGPP2, OR6K1P, SACK1F, PDE1B, WNK4, RPL7P38, HLA-DMA, RELL1, FOXI3, ZC4H2, ARHGAP42P5, C2orf69, CTRC, TMEM170A,
PLSCR2, GUSBP2, KARS1P3, SIX1, DBP, RP5-1120P11.4, PLA2G10, ATF7IP2, ABC7-42418200C9.1, PRDM7, ZNF454, ACSF3, HNRNPA1P27, RPS6KA5, RBM22P2, DYNC1LI1, SLC2A10, DRAXIN, CAPN5, STRC, HCG4B, RUSF1, ST13P18, ARHGAP8, TMPRSS4,
TXNL1P1, MLPH, MAP4K3, OPA3, PFN1P1, ZNF322, RP11-20I6.1, VSNL1, GPRC5A, MRRF, RP1-186E20.1, RP13-492C18.1, OR2A4, LONRF2, PAK5, ARID2, ARHGAP42P4, RP11-64D22.1, ACOT11, SPATA31C1, GPR12, RFX4, SNX14, AC026369.1, RP11-445P17.6,
RPL4P1, FFAR1, RP11-745O10.4, AKAP9, CHRD, METTL22, GRM4, NAV1, CTDSP2, BRPF1, RP11-230C9.1, HSP90AA5P, LEP, KCNK10, RP11-481A20.8, DUX4L29, KIF19, SYNJ1, CDC37L1, SULT2A1, FBXW11, BTN2A1, AMD1P4, CAV3, UPK1B,
AL645728.1, C11orf58, CHCHD5, LASP1NB, LURAP1, MACROD2, SAPCD1, ANGPT4, KRT42P, RNF150, PIK3CD, RP11-260N14.1, ZNF317P1, AQP7P4, AC009967.3, OR5AS1, PHF2, RP11-468N14.09, RP11-126O22.8, GALNT16, RP11-126O22.10, H2BC19P, RP11-126O22.11, RP11-746P2.5, SUSD3
